# ZNF229 (zinc finger protein 229)

Organism: Homo sapiens
Source: ChEA3, ARCHS4 co-expression library
Content: the 300 genes whose expression follows the factor's most closely across public RNA-seq samples

Co-expressed genes (300):
CLK1, KNOP1P5, ZNF329, GID4, HMGB3P10, MON1A, ZNF736P12Y, FNBP1L, REEP1, OR8B2, NEK1, TUBA1A, XPR1, DLX2, KBTBD6, NREP, CRMP1, TUBB2B, DCAF13P2, NUP160, GDAP1, NLRP9, MAGED1, TTC8, CDH2,
CEP170, ATAT1, DPYSL5, CYBA, SLC16A9, TTC3, TUBB3, RBFOX2, CFAP58, TUBB7P, ZNF532, MAGED4B, BEAN1, TPRXL, HSPA13, TRIM77, MAGED4, ACTL8, MTND2P39, CRYZP1, ZFPM2, HCLS1, GRIA1, ZNF528, MAP2,
BLCAP, PAIP1, CD53, CYCSP34, ZNF35, CDON, GDF9, KIDINS220, LAPTM5, PGAP4, PFN2, NLRP13, SEPTIN11, ANK2, HLA-E, ACCSL, CBX5, CLASP2, DCLK2, SPIN1, B2M, FER, EFHD2, PGBD4P3, UCHL1,
NLRP4, OAZ1, SALL1, HACD3, LRRC17, LCP1, OOSP2, RUFY3, MLLT11, SPINK13, ZSCAN21, HLA-A, TUBB2A, TUBB8P7, WEE2, PNMA1, YWHAQ, KDM5B, OOEP, KLHL7, STAT6, PCDHB2, ASXL3, EPHA5, PFN1,
ZAR1, GRK2, ST8SIA2, KDM4D, LINC00680, FEZ1, OR1E2, USP33, DPPA3, ARPC1B, TMC6, FXYD6, SYT11, ARHGAP30, SGCG, DTNA, DPPA5, LCP2, TMEM35A, ZNF772, RAB9AP5, KPNA7, CSK, APC, PHYHIPL,
APBB1IP, RNGTT, NFIA, GAD1, DPPA3P2, CASK, FAM220A, GSTA4, MAP1B, TUBBP5, ARRB2, GRK6, RAC2, ARHGAP4, ARHGAP45, ABI2, KHDC3L, SERINC1, ZNF840P, EBLN1, SUPT20HL2, PBX1, ZFP28, ADGRL3, WIPF1,
PABPN1L, PCP4L1, HECTD2, MORF4L1, ADGRE5, AFAP1, LSP1, TNFRSF14, DYNC1I2, ROBO2, GPSM3, CYTH1, TULP3, CORO1A, TCF4, RASSF8, NBEA, NBPF1, PARVG, SOX4, FMNL1, NOVA1, RSPRY1, NOL4, RUNX1T1,
LIMD2, TUBB8B, TNFRSF1B, IGHEP1, RIOK2, PIK3R3, ADD2, PTK2B, RHOG, PTPN6, RPS6KA1, SASH3, LRP6, FZD3, ITGB2, GMFG, EMP3, SRGAP1, MCC, TUBB8P10, ZNF300, DOCK2, TAP1, TP53BP1, ARHGEF1,
PTPRT, ANXA11, ARHGDIB, SCAND3P1, BOD1, MYO1G, ELOVL2, SMAP2, ERC2, DNM2, GSDMD, SH3BP1, RASSF5, GET1, PTPRZ1, FBN3, STMN1, RPL23P2, RNF112, NLRP5, SEPTIN2, KIF1B, DOCK8, DPYSL2, CTNNA2,
TDRD1, ZNF883, RTN3, MORN4, ZNF354C, TMEM178B, DEF6, TRABD, MARCHF6, PSMB10, PGAP1, FAM110B, STXBP2, ARAP1, WSB1, LGALS9, PTPRC, STK10, SHC4, ENAH, AASDHPPT, TLE5, TCIRG1, KCNAB2, CYTH4,
INPP5D, ASTN2, VAMP8, MYEF2, PSD4, WNK3, ARHGAP27, SCN3A, WAS, KIFAP3, SESTD1, ANKMY2, DOCK7, CD48, PTPRG, FIGN, CAMSAP1, IPMKP1, RIN3, PKD1L3, SUN2, WDR47, NBEAL2, ZP4, GNG2,
JAKMIP2, AP3B2, OR13D2P, IL10RA, HLA-B, EHBP1L1, SGCB, SYNGR2, OR8G5, SIPA1, TBC1D10C, BTG4, PPFIA2, ROBO1, EIF4G2, HSDL1, FAM78A, EIF4A3P1, RO60, PRKCD, KLHL9, SASS6, NFIB, ZNF606, CCDC88B
